Organism: Homo sapiens
Source: Enrichr library BioPlex 2017
Set type: proteins that physically interact with the named protein or belong to its complex
Resource: http://bioplex.hms.harvard.edu/

Genes (29):
- CD320 (CD320 molecule)
- UBB (ubiquitin B)
- NPY2R (neuropeptide Y receptor Y2)
- GSDME (gasdermin E)
- RAB9A (RAB9A, member RAS oncogene family)
- ACVR2A (activin A receptor type 2A)
- ACVR2B (activin A receptor type 2B)
- PTPRS (protein tyrosine phosphatase receptor type S)
- FGFR1 (fibroblast growth factor receptor 1)
- IFNGR1 (interferon gamma receptor 1)
- TMEM214 (transmembrane protein 214)
- GLMN (glomulin)
- NDFIP1 (Nedd4 family interacting protein 1)
- BMPR2 (bone morphogenetic protein receptor type 2)
- UGCG (UDP-glucose ceramide glucosyltransferase)
- EPHB3 (EPH receptor B3)
- RAB21 (RAB21, member RAS oncogene family)
- CANT1 (calcium activated nucleotidase 1)
- ADIPOR1 (adiponectin receptor 1)
- LRP10 (LDL receptor related protein 10)
- STX10 (syntaxin 10)
- PLIN3 (perilipin 3)
- RELT (RELT TNF receptor)
- BMPR1A (bone morphogenetic protein receptor type 1A)
- SDCBP (syndecan binding protein)
- MAP1LC3B2 (microtubule associated protein 1 light chain 3 beta 2)
- LAPTM4A (lysosomal protein transmembrane 4 alpha)
- RNF149 (ring finger protein 149)
- TNFSF9 (TNF superfamily member 9)

Set: C16orf58
